Polyhydramnios-megalencephaly-symptomatic epilepsy syndrome
Homo sapiens, Orphanet rare diseases and associated genes

A rare genetic neurological disorder characterized by a pregnancy complicated by polyhydramnios, severe intractable epilepsy presenting in infancy, severe hypotonia, decreased muscle mass, global developmental delay, craniofacial dysmorphism (long face, large forehead, peaked eyebrows, broad nasal bridge, hypertelorism, large mouth with thick lips), and macrocephaly due to megalencephaly and hydrocephalus in most patients. Additional features that have been reported include cardiac anomalies like atrial septal defects, diabetes insipidus, and nephrocalcinosis, among others.

Identifier: ORPHA:500533
Parent terms: is a Multiple congenital anomalies/dysmorphic syndrome-intellectual disability; is a Monogenic disease with epilepsy; is a Genetic multiple congenital anomalies/dysmorphic syndrome-intellectual disability

Associated genes (1):
- STRADA (STE20 related adaptor alpha): disease-causing germline mutation(s) (loss of function), PMID:28688840 PMID:27170158
